GO term: lymphangiogenesis
Species: Bos taurus
Database: Gene Ontology annotations
Description: Lymph vessel formation when new vessels emerge from the proliferation of pre-existing vessels.
Identifier: GO:0001946
Synonyms: lymph vessel formation
Parent terms: is a anatomical structure morphogenesis; is a anatomical structure formation involved in morphogenesis; part of lymph vessel morphogenesis
Child terms with annotated genes: branching involved in lymph vessel morphogenesis (1)
Aspect: biological process
Evidence codes: IBA biological aspect of ancestor; IEA electronic annotation

Genes annotated directly (1):
- PTPN14 (protein tyrosine phosphatase non-receptor type 14): involved in, IBA; IEA

Genes annotated directly: involved in, IEA (5):
- FOXC2 (forkhead box C2)
- BMPR2 (bone morphogenetic protein receptor type 2)
- CCBE1 (collagen and calcium binding EGF domains 1)
- ACVRL1 (activin A receptor like type 1)
- PROX1 (prospero homeobox 1)

Further genes annotated to more specific terms (1):
TIE1
